MAPK14 human kinase ARCHS4 coexpression
Homo sapiens, Enrichr library ARCHS4 Kinases Coexp

Set type: genes whose expression correlates most with the named gene across public RNA-seq samples
Resource: http://amp.pharm.mssm.edu/archs4

Genes (299):
ABCA7, ABTB1, AC018755.18, ACSL1, ADAM8, ADAR, ADCY7, ADGRE1, ADGRE2, ADGRE3, ADGRE5, ADGRG3, AGO4, AKNA, ALOX5, ANKRD13A, ANXA11, AOAH, AP5B1, APAF1, APBB1IP, APOBEC3A, AQP9, ARAP1, ARHGAP25,
ARHGAP27, ARHGAP30, ARHGAP4, ARHGAP45, ARHGAP9, ARHGEF1, ARRB2, ATG16L2, ATP11B, ATP2A3, B3GNT8, BCL6, BST1, BTK, C11orf21, C19orf38, CCDC88B, CCR3, CD300LB, CDC42SE1, CEACAM3, CEACAM4, CFP, CHST11, CHST15,
CLEC12A, CLEC4D, CLEC7A, CPPED1, CR1, CSF2RB, CSF3R, CSK, CTDSP1, CTSS, CXCR1, CXCR2, CYBB, CYBC1, CYTH4, DDX60L, DEF6, DENND3, DIAPH1, DNM2, DOCK11, DOCK2, DOCK8, DOK3, DPEP2,
DYSF, EFHD2, EHBP1L1, EMB, EVI2B, FAM157A, FAM78A, FCGR1A, FCGR1BP, FCGR3A, FCGR3B, FCN1, FES, FFAR2, FGD3, FGL2, FGR, FLI1, FLOT2, FMNL1, FPR1, FPR2, FRAT1, FRAT2, FYB1,
GBP2, GCA, GIMAP8, GLT1D1, GMIP, GNAI2, GPSM3, GRK2, GRK6, HCG27, HCK, HCLS1, HK3, HLA-B, HLA-C, HLA-E, HRH2, ICAM3, IFITM2, IGF2R, IL1R2, IL6R, IMPDH1, INPP5D, IQGAP1,
IRAK3, ISY1-RAB43, ITGAM, ITGAX, ITGB2, ITM2B, JAML, KCNE3, KLF13, LAPTM5, LCP1, LILRA1, LILRA2, LILRA6, LILRB3, LIMK2, LITAF, LRCH4, LRP10, LRRC25, LRRK2, LYN, LYST, MAP3K3, MAPKAPK3,
MBOAT7, MCEMP1, MCL1, MCTP2, MEFV, MEGF9, MMP25, MNDA, MSN, MSRB1, MXD1, MYD88, MYO1F, MYO9B, NADK, NAMPT, NBEAL2, NCF1, NCF1B, NCF1C, NCF2, NCF4, NCKAP1L, NCOA4, NFAM1,
NIBAN1, NLRC4, NOD2, NTNG2, OGFRL1, OR52K3P, OSCAR, P2RX1, P2RY13, PADI4, PARVG, PBX2, PGLYRP1, PHC2, PICALM, PIK3CD, PKN1, PLBD1, PLCB2, PLXNC1, PPM1M, PPP1R18, PPP6R1, PREX1, PRKCD,
PRMT2IP, PROK2, PSTPIP1, PTAFR, PTK2B, PTPN6, PTPRC, PTPRJ, PXN, PYGL, R3HDM4, RAB43, RAC2, RARA, RASGRP2, RASGRP4, RASSF2, RASSF3, RASSF5, RELT, RGS14, RGS19, RIPOR2, RNASET2, RNF149,
RNF166, RPS6KA1, RPS6KA4, S100A12, S100A8, S100A9, S1PR4, SBNO2, SECTM1, SELL, SEMA4D, SH3BP1, SH3BP5L, SHKBP1, SIGLEC14, SIGLEC5, SIGLEC9, SIPA1, SIRPB1, SIRPB2, SLC12A6, SLC12A9, SLC25A37, SLC6A6, SMAP2,
SMCHD1, SORL1, SPI1, SSH2, STARD5, STAT5B, STAT6, STK40, STX11, STXBP2, SUN2, SYK, TAGLN2, TAP2, TCIRG1, TGFB1, THEMIS2, TLN1, TLR1, TLR2, TLR4, TLR6, TLR8, TMEM154, TMEM164,
TMEM71, TNFRSF10C, TNFRSF1A, TRANK1, TREM1, TRIM25, TXNIP, TYK2, UBA7, UNC13D, USP15, VASP, VAV1, VNN2, VSIR, WAS, WDTC1, WIPF1, XPO6, YPEL3, ZBTB7B, ZDHHC18, ZDHHC7, ZYX
